# mitral valve development

Organism: Homo sapiens
Source: Harmonizome dataset GO Biological Process Annotations 2023
Set type: biological process
Association: gene-biological process associations from curated gene annotations
Measurement: association by literature curation

The progression of the mitral valve over time, from its formation to the mature structure. (Gene Ontology, GO_0003174)

Genes (8):
- ACVR1 (activin A receptor type 1)
- AXIN2 (axin 2)
- BMPR1A (bone morphogenetic protein receptor type 1A)
- BMPR2 (bone morphogenetic protein receptor type 2)
- EFNA1 (ephrin A1)
- GJA5 (gap junction protein alpha 5)
- SMAD6 (SMAD family member 6)
- SOX4 (SRY-box transcription factor 4)

Link: http://amigo.geneontology.org/amigo/term/GO_0003174
